# Cohen syndrome

Organism: Homo sapiens
Source: GenCC gene-disease validity submissions

Genes (1):
- VPS13B (vacuolar protein sorting 13 homolog B): definitive (autosomal recessive, ClinGen) PMID:12730828 PMID:15173253; strong (autosomal recessive, Genomics England PanelApp); strong (autosomal recessive, Labcorp Genetics (formerly Invitae)) PMID:12676892 PMID:15141358; definitive (autosomal recessive, Laboratory for Molecular Medicine); 5 more

Identifier: MONDO:0008999
